Organism: Dictyostelium discoideum
Source: Gene Ontology annotations
Aspect: molecular function
Evidence codes: IBA biological aspect of ancestor; IEA electronic annotation; ISS sequence or structural similarity

Genes annotated directly (1):
- pip5k3: enables, IEA; ISS; IBA

GO term: 1-phosphatidylinositol-3-phosphate 5-kinase activity
Catalysis of the reaction: a 1-phosphatidyl-1D-myo-inositol 3-phosphate + ATP = a 1-phosphatidyl-1D-myo-inositol 3,5-bisphosphate + ADP + H+.
Identifier: GO:0000285
Synonyms: phosphatidylinositol-3-phosphate 5-kinase activity
Parent terms: is a phosphatidylinositol kinase activity
